Acneiform Eruptions
Rattus norvegicus, Rat Genome Database disease ontology annotations

Visible efflorescent lesions of the skin caused by acne or resembling acne. (Dorland, 28th ed, p18, 575)

Identifier: DOID:9001519
Synonyms: Acneiform Eruption
Parent terms: is a skin disease
Child terms with annotated genes: acne (31); Chloracne (33)
Evidence codes: ISO sequence orthology

Genes annotated directly (1):
- Fgfr2 (fibroblast growth factor receptor 2): ISO PMID:18410418

Further genes annotated to more specific terms (63):
- Abcc9 (ATP binding cassette subfamily C member 9)
- Ahnak (AHNAK nucleoprotein)
- Ankrd55 (ankyrin repeat domain 55)
- Brwd3 (bromodomain and WD repeat domain containing 3)
- Btg2 (BTG anti-proliferation factor 2)
- Cat (catalase)
- Cd28 (Cd28 molecule)
- Cdk6 (cyclin-dependent kinase 6)
- Cdkn1b (cyclin-dependent kinase inhibitor 1B)
- Crem (cAMP responsive element modulator)
- Ctns (cystinosin, lysosomal cystine transporter)
- Cx3cr1 (C-X3-C motif chemokine receptor 1)
- Cycs (cytochrome c, somatic)
- Dnah11 (dynein, axonemal, heavy chain 11)
- Dock8 (dedicator of cytokinesis 8)
- Dscam (DS cell adhesion molecule)
- Dync2i1 (dynein 2 intermediate chain 1)
- Egfr (epidermal growth factor receptor)
- Ehmt1 (euchromatic histone lysine methyltransferase 1)
- Eppk1 (epiplakin 1)
- Frmd3 (FERM domain containing 3)
- Gadd45a (growth arrest and DNA-damage-inducible, alpha)
- Grin2b (glutamate ionotropic receptor NMDA type subunit 2B)
- Gstm1 (glutathione S-transferase mu 1)
- Gstm5 (glutathione S-transferase, mu 5)
- Hba-a1 (hemoglobin alpha, adult chain 1)
- Hba-a2 (hemoglobin alpha, adult chain 2)
- Hbb-b1 (hemoglobin, beta adult major chain)
- Hbb-bs (hemoglobin, beta adult s chain)
- Hbg1 (hemoglobin subunit gamma 1)
- Igf1 (insulin-like growth factor 1)
- Il17a (interleukin 17A)
- Il1b (interleukin 1 beta)
- Il4r (interleukin 4 receptor)
- Ints13 (integrator complex subunit 13)
- Itgb2 (integrin subunit beta 2)
- Kmt2a (lysine methyltransferase 2A)
- Krt17 (keratin 17)
- Mc4r (melanocortin 4 receptor)
- Mefv (MEFV innate immunity regulator, pyrin)
- Nexmif (neurite extension and migration factor)
- Nlrp3 (NLR family, pyrin domain containing 3)
- Nod2 (nucleotide-binding oligomerization domain containing 2)
- Nt5c3a (5'-nucleotidase, cytosolic IIIA)
- Osm (oncostatin M)
- Pstpip1 (proline-serine-threonine phosphatase-interacting protein 1)
- Ptger4 (prostaglandin E receptor 4)
- Rab11a (RAB11a, member RAS oncogene family)
- Rbp4 (retinol binding protein 4)
- Rpa1 (replication protein A1)
- Rsu1 (Ras suppressor protein 1)
- Scn2a (sodium voltage-gated channel alpha subunit 2)
- Serpinb9 (serpin family B member 9)
- Snapc4 (small nuclear RNA activating complex, polypeptide 4)
- Stxbp1 (syntaxin binding protein 1)
- Tgm1 (transglutaminase 1)
- Tlr2 (toll-like receptor 2)
- Tlr4 (toll-like receptor 4)
- Tnf (tumor necrosis factor)
- Tnfrsf1a (TNF receptor superfamily member 1A)
- Tnfrsf1b (TNF receptor superfamily member 1B)
- Tob1 (transducer of ErbB-2.1)
- Zfp683 (zinc finger protein 683)
